# PMC12079334-ADVS-12-2501734-s002.pdf-162-ENSG00000158805_ZNF276

Organism: Homo sapiens
Source: Harmonizome dataset Rummagene Transcription Factor Associations 2026
Set type: transcription factor
Association: gene-transcription factor associations from automated text-mining of biomedical literature
Measurement: association by text-mining

Genes (49):
- ABR (ABR activator of RhoGEF and GTPase)
- CLUH (CLUH binding protein of NUMT mRNA)
- CRK (CRK proto-oncogene, adaptor protein)
- CTNS (cystinosin, lysosomal cystine transporter)
- DBNDD1 (dysbindin domain containing 1)
- DEF8 (differentially expressed in FDCP 8 homolog)
- DPH1 (diphthamide biosynthesis 1)
- DRC4 (dynein regulatory complex subunit 4)
- EMC6 (ER membrane protein complex subunit 6)
- FANCA (FA complementation group A)
- GEMIN4 (gem nuclear organelle associated protein 4)
- GLOD4 (glyoxalase domain containing 4)
- HIC1 (HIC ZBTB transcriptional repressor 1)
- INPP5K (inositol polyphosphate-5-phosphatase K)
- LIAT1 (ligand of ATE1)
- MC1R (melanocortin 1 receptor)
- METTL16 (methyltransferase 16, RNA N6-adenosine)
- MNT (MAX network transcriptional repressor)
- MRM3 (mitochondrial rRNA methyltransferase 3)
- MYO1C (myosin IC)
- NXN (nucleoredoxin)
- P2RX5 (purinergic receptor P2X 5)
- PAFAH1B1 (platelet activating factor acetylhydrolase 1b regulatory subunit 1)
- PITPNA (phosphatidylinositol transfer protein alpha)
- PRPF8 (pre-mRNA processing factor 8)
- RAP1GAP2 (RAP1 GTPase activating protein 2)
- RFLNB (refilin B)
- RILP (Rab interacting lysosomal protein)
- RPA1 (replication protein A1)
- RPH3AL (rabphilin 3A like (without C2 domains))
- RTN4RL1 (reticulon 4 receptor like 1)
- SCARF1 (scavenger receptor class F member 1)
- SGSM2 (small G protein signaling modulator 2)
- SHPK (sedoheptulokinase)
- SLC43A2 (solute carrier family 43 member 2)
- SMG6 (SMG6 nonsense mediated mRNA decay factor)
- SMYD4 (SET and MYND domain containing 4)
- SPIRE2 (spire type actin nucleation factor 2)
- SRR (serine racemase)
- TAX1BP3 (Tax1 binding protein 3)
- TCF25 (TCF25 ribosome quality control complex subunit)
- TIMM22 (translocase of inner mitochondrial membrane 22)
- TLCD2 (TLC domain containing 2)
- TLCD3A (TLC domain containing 3A)
- TSR1 (TSR1 ribosome maturation factor)
- TUBB3 (tubulin beta 3 class III)
- VPS53 (VPS53 subunit of GARP complex)
- WDR81 (WD repeat domain 81)
- YWHAE (tyrosine 3-monooxygenase/tryptophan 5-monooxygenase activation protein epsilon)

Study: PMC12079334
